# small trachea

Organism: Mus musculus
Source: Mouse Genome Informatics, Mammalian Phenotype annotations of single-gene genotypes

reduced size of the tube descending from the larynx and branching into the right and left main bronchi

Genes whose perturbation gives this phenotype (3):
- Traf4 (TNF receptor associated factor 4): Traf4<tm1Mrio>/Traf4<tm1Mrio> PMID:11943846
- Chrd (chordin): Chrd<tm1Emdr>/Chrd<tm1Emdr> PMID:12810603
- Hoxa3 (homeobox A3): Hoxa3<tm1Mrc>/Hoxa3<tm1Mrc> PMID:1673020

Further genes annotated to more specific terms (3):
- Aldh1a2 (aldehyde dehydrogenase family 1, subfamily A2)
- Gli2 (GLI-Kruppel family member GLI2)
- Wnt5a (WNT family member 5A)

Identifier: MP:0004549
Parent terms: is a abnormal trachea morphology
Child terms with annotated genes: short trachea (2); trachea hypoplasia (1)
